response to amino acid
Homo sapiens, Harmonizome dataset GO Biological Process Annotations 2025

Any process that results in a change in state or activity of a cell or an organism (in terms of movement, secretion, enzyme production, gene expression, etc.) as a result of an amino acid stimulus. An amino acid is a carboxylic acids containing one or more amino groups. (Gene Ontology, GO_0043200)

Link: http://amigo.geneontology.org/amigo/term/GO:0043200
Set type: biological process
Association: gene-biological process associations from curated gene annotations
Measurement: association by literature curation

Genes (33):
RRAGB LAMTOR1 TMBIM6 GLRA2 XBP1 IPO5 SLC38A9 CAPN2 RRAGD MTOR GLRA1 GPRC6A RRAGA SH3BP4 CPEB1 LAMTOR4 CPEB4 RPTOR KLHL22 SESN2 LAMTOR2 SPAAR NSMF CPEB3 RBX1
MEAK7 LARS1 RRAGC NEURL1 CUL3 LAMTOR3 LAMTOR5 GPRIN1
